GO term: N-acylsphingosine amidohydrolase activity
Species: Caenorhabditis elegans
Database: Gene Ontology annotations
Description: Catalysis of the reaction: an N-acylsphing-4-enine + H2O = a fatty acid + sphing-4-enine.
Identifier: GO:0017040
Parent terms: is a hydrolase activity, acting on carbon-nitrogen (but not peptide) bonds, in linear amides
Aspect: molecular function
Evidence codes: IBA biological aspect of ancestor; IEA electronic annotation; ISS sequence or structural similarity

Genes annotated directly (3):
- asah-2 (putative acid ceramidase): enables, IEA; IBA
- asah-1 (Acid ceramidase subunit beta): enables, IEA; IBA
- W02F12.2 (Alkaline ceramidase): enables, IEA; ISS
